Organism: Mus musculus
Source: Mouse Genome Informatics, Mammalian Phenotype annotations of single-gene genotypes

Genes whose perturbation gives this phenotype (12):
- Eda (ectodysplasin-A): Eda<Ta>/Eda<+> PMID:13103353; Eda<Ta-9J>/Eda<+>; Eda<Ta-10J>/Eda<+>; 5 more
- Frl (furloss): Frl<a>/Frl<+> PMID:6863894; Frl<b>/Frl<+> PMID:6863894; Frl<c>/Frl<+> PMID:6863894
- Gena287: Gena287/Gena287<+>
- Gena31: Gena31/Gena31<+>
- Li (lined): Li/Li<+> PMID:9467016
- Stpy (stripey): Stpy/Stpy<+> PMID:9467016
- Strg (striped greasy): Strg/Strg<+>
- Strx2: Strx2/Strx2<+>
- Strx3: Strx3/Strx3<+>
- Strx4: Strx4/Strx4<+>
- Ta33Hl: Ta33Hl/Ta33Hl<+>
- Tal44H: Tal44H/Tal44H<+>

Further genes annotated to more specific terms (5):
- Mfs
- Ophn1 (oligophrenin 1)
- Pax3 (paired box 3)
- Tabl
- Tyr (tyrosinase)

Phenotype: striated fur
hair or fur characterized by transverse, usually parallel, markings due to an anomaly in hair color, texture, or growth
Identifier: MP:0009659
Synonyms: striped coat; striped fur
Parent terms: is a abnormal coat appearance
Child terms with annotated genes: transverse fur striping (6)
